Organism: Homo sapiens
Source: Probes & Drugs

Targets (6):
- BTK (Bruton tyrosine kinase): covalent
- JAK3 (Janus kinase 3): covalent
- MAP2K4 (mitogen-activated protein kinase kinase 4): covalent
- MAPK1 (mitogen-activated protein kinase 1): covalent
- MELK (maternal embryonic leucine zipper kinase): covalent
- RPS6KA3 (ribosomal protein S6 kinase A3): covalent

Compound: PD224389
